water transport
Danio rerio, ZFIN single-gene phenotypes, by affected structure or process

The directed movement of water (H2O) into, out of or within a cell, or between cells, by means of some agent such as a transporter or pore.

Identifier: GO:0006833
Parent terms: is a fluid transport
Child terms with annotated genes: renal water transport (1)
Aspect: biological process

Genes whose perturbation gives this phenotype (1):
- aqp1a.1 (aquaporin 1 (Colton blood group) a, tandem duplicate 1): (decreased process quality) WT + MO1-aqp1a.1 ZDB-PUB-151218-1

Further genes annotated to more specific terms (1):
- septin15 (septin 15)
